cognitive disorder (part 1 of 2)
Homo sapiens, Harmonizome dataset GWASdb SNP-Disease Associations

A disease of mental health that affects cognitive functions including memory processing, perception and problem solving. (Human Disease Ontology, DOID_1561)

Link: http://jjwanglab.org/gwasdb/gwasdb2/gwasdb2/go_trait/DOID:1561
Set type: disease
Association: gene-disease associations by manual GWAS curation
Measurement: genetic association by data aggregation from genome-wide association and other genetic association studies

Genes (4759):
APOC1, NECTIN2, HMGA2, CAMTA1, SBNO1, KIF16B, PTPRO, TOMM40, ELSPBP1, CDH4, PAX5, AOX2P, FCHO1, PISD, CTNNBL1, RXRA, LUZP2, CSMD2, CORO2B, CNTN4, C22orf39, CADPS, BCAR3, ZNF681, STAB2,
DTNB, CTNND2, PKNOX1, UFD1, ATL1, ESRRG, ZNF365, ANXA1, KIAA1217, HDAC9, DEPDC5, DEGS2, NRIP1, SEC14L1, MALRD1, MAP4K5, MTHFD1, ULK4, IGFBP7, DAZAP1, GORASP2, UNC13C, KCNB2, TAFA1, TMEM181,
ATP8B1, LOC285692, QTMAN, NFKBIL1, LOC100287329, PLXNA2, ATRNL1, GABRB3, LOC401324, FLJ45872, GRIN2B, EHHADH, TMEM245, PLCB1, HIKESHI, TBC1D30, SLC27A6, SLC9C2, THSD4, CYP2B6, XPOT, IL5RA, HCG27, ATPSCKMT, SVIL,
STAU2, WWOX, SMOC2, IMMP2L, CDH13, LOC100287944, DCDC2, SLC6A6, CRTC3, CDK1, PRKCH, PPP2R2B, FSHR, LOC253573, SGCZ, LINC00336, GLRA3, SORL1, ARHGAP18, ZBTB7C, RAPGEF1, CSMD1, ACOT13, MOBP, CRHR1,
AFAP1L2, FAM177B, SLC24A2, TENM4, WWC1, IDS, CPXM2, TTC39C, CNTN5, ST6GALNAC3, TP53INP1, PHF21A, DOCK8, STATH, MYRF, TENM2, ADAMTSL1, RSU1, MAP1S, FAM135B, CPVL, MCM8, FLT1, NOS1AP, CNTNAP5,
NCALD, PLCXD2, PPM1E, FAM167A-AS1, SHISA9, FARSB, PRKN, HTATIP2, MICAL3, CPB2, FBXO40, TARBP1, TSHZ3, GNAS, BICDL1, VPS41, FAM131C, NCAPD3, TRIM31, SYNGAP1, POC5, RORA, ALOX5AP, CCDC167, ESF1,
NALF1, NCOR2, CAPN5, ZFHX3, MACROD2, ZBTB16, FUNDC2, PXYLP1, KLHL1, UBL3, SHLD1, GRIK4, KCTD2, NLRP3, GTF2E2, FARP1, GLIS3, CTNNA3, ADGRL3, ARHGAP19-SLIT1, ANKRD44, ACSS1, MYRIP, FAM110C, BACH2,
LRPPRC, ANXA13, TIPE3, SLC17A8, PPARG, ABCA3, LMO7, PDE1C, DPP10, ANK3, XPO6, MTURN, LRFN5, COL6A5, WSB2, NIN, WASF1, CCSER1, ARID1B, WDR11, THRB, CRPPA, ZACN, DOCK1, PTPRD,
NFIB, SORBS2, ANKDD1B, BOLA3, GRIP1, OSBPL8, PTPRJ, ANKS1B, AKAP13, SRP68, CACNA2D4, RASSF2, OBP2A, ATXN7L1, PTPRM, DIP2C, ZNF138, GRIN2A, SLC39A8, GPR158, FCGRT, BMP1, KCNA2, PDE11A, RGS6,
OTOP3, LOC728755, USP48, SNTG1, NRXN1, GRM7, SEC23IP, GDA, TTC7A, CATSPERE, USH2A, OXR1, SPART, WWTR1, FRMD4A, SKI, RYR3, PRUNE2, CACNB2, KLHL32, ELP4, TIMD4, MECOM, NLGN1, HYCC1,
DOK6, SLC14A2, BCR, SAV1, PNPLA7, DDX31, ENOX1, RCAN3, CHRNA7, LRRC4C, CDH20, PIAS4, NPY5R, AKAP6, LDAF1, EXOC4, CA12, TNIK, TUBA8, TC2N, KCNK1, POLDIP3, CADM2, IST1, DENND1A,
C6orf89, ITGB6, PDE6H, ATP6V1G2-DDX39B, ATP6V1G2, PPFIBP2, AGAP1, PLA2R1, PTPRT, GPM6A, ZMYM2, SLC5A11, FERMT2, NKAIN3, EPHA5, NELL2, DOCK10, EIF2D, RBFOX1, UPP2, ERP44, CRBN, GPC6, SLCO1A2, EPB41L4B,
SDK1, TPD52L1, ADAMTS14, TTC39B, OPCML, CACTIN, RBPMS, IL1R1, MEGF11, PLEKHA5, AXIN1, ANO3, ZMAT5, GALNT10, JARID2, STPG4, SPATA13, ARHGEF28, LRRK1, LY86-AS1, HMGCLL1, VSIG10, DENND2A, CDH10, CREB5,
PARP11, COX7B2, ATP2C2, MC1R, HHLA2, MRPL19, MED13L, ADCY2, SLC30A8, ITPR2, PID1, LRBA, CLDN12, PLAA, LOXL2, STX8, NUDT7, CNTN6, PLCG2, SLC13A3, ZNF652, THADA, ERBB4, ANK1, RNF150,
LMNTD1, TOR1AIP1, RELN, PCM1, RNF13, GAS7, THSD7B, HMCN2, ADARB2, NRXN3, FRRS1L, NPAS3, TRMT6, AKAP7, CP, NFASC, SLC7A11, VAPB, RAB8B, ADAMTS3, ANO4, CNBD1, GFRA2, RBFOX3, ANK2,
CMTM6, FHIT, CREBBP, PSD3, CDR2L, SLC30A9, DELEC1, CLSTN2, DOCK2, DPYSL3, GABBR2, SDC2, CLYBL, MAPK10, POLR2E, NRG3, CACNA1I, FIG4, WDR4, FLJ32955, FYB1, COL19A1, CNIH3, PLXDC2, LGALSL,
CDC40, WDFY4, AK5, COL2A1, JAK3, ABCA13, CEP350, CASP7, RPH3AL, GCFC2, DCLK1, FTSJ3, C1orf21, MGAT4C, KCNH1, DNAJC6, TMEM186, TMEM117, CDH8, ZMAT4, NPAS2, PCDH9, FGD4, STOM, HTR2A,
CFAP61, MTHFD2, GATB, SNX29, COL9A1, ZNF804A, PPY, KIAA0825, SPATA16, CRYL1, RET, LINC00473, NBAS, SNX13, KLHL3, SH2B2, CTNNA2, TIAM1, PEMT, ALOX15B, NRP1, C21orf91, USP10, TSBP1, BASP1-AS1,
DMD, ELP1, RASAL2, EPS8L3, SBF2, RNF175, WLS, CABP7, DIRC3, PALLD, PAK5, ZNF256, MBOAT1, SVEP1, AP1G1, ARMH3, ACSF2, ZKSCAN1, MICU2, TMTC1, AKAP12, GFRA1, HK1, MAPK4, CAMK2D,
CCDC60, NETO1, NEDD4L, MRO, ERG, TRAK1, PLCB4, SLC7A7, HECW1, ART3, CRMP1, ST3GAL3, LAMA2, PDE9A, STEAP3, TOR1AIP2, TSHZ2, PCCA, LOC339166, RAMP3, LRRC27, MMP16, WWC3, ASTN2, MYO16,
DPYD, TRIM23, ESR1, ADAMTS8, DLG2, SLIT2, OR51B2, CPA6, APP, SORCS1, ANKRD35, CACNA1E, CCDC88B, ERN2, PDZD2, NTM, EYA2, CELF4, CAPN13, LCP1, RIMS1, HPCAL1, SLIT3, ZC4H2, CHD3,
COL6A6, ABCB11, PDE4C, BPIFB1, AP4E1, CCDC62, NCKAP5, OTOF, TIMP3, BMPR1A, PLCL2, DNMT1, SYN3, UCHL1, CENPF, PCSK6, DPEP3, KCNIP4, DNAI3, SDCCAG8, ZNF512, FER1L6, EPHB2, MCCC1, RABEP1,
CBFA2T3, PSMF1, PPP1R7, PRAMENP, SLC22A1, CYB5R3, PRKACB, NOX4, BMP5, ANKRD55, ANKRD26P3, PDE6C, ELAPOR2, TAS1R1, GDNF, NMRK1, ESRRB, EBF3, VIPR2, PLCH1, PRP4K, SULF2, SEMA6D, LRP1B, PDSS2,
CIMIP2C, ZNF827, FXYD2, RYR2, MCCD1, PRICKLE2, LOC100505718, SNAP25, CLPTM1, CRTAC1, GRM5, GRID1, DAB1, STARD9, SGCD, TRIM2, UBE2F, MOB3B, EIF4B, GRID2IP, RAD51B, ZNF821, OVCH1, MAST4, RASAL1,
WDR76, MAGI1, TMX3, MYO10, ZDHHC9, SLC8A1, GUCY1A2, ADCK1, ADAMTSL3, SLC16A7, HEATR4, AGBL1, IGF2R, DDAH1, LIMD1, PKD1L2, CYP2E1, SYTL4, CDK5RAP2, CFAP58, HNRNPUL2-BSCL2, SACS, CFAP77, CASC15, HNF4A,
TM4SF18, CRACR2A, SEL1L3, LARGE1, KCNQ3, PTCH1, ITPKB, TMEM131, PSPH, ERC2, PDE3A, ODAD2, EYS, NEGR1, TLX1NB, CFAP46, MYO1E, SULT1E1, OSTF1, ACSS3, LINC00229, SHB, RPS6KA5, PRKCE, CDC42BPB,
IGSF22, DCDC1, ZAR1, LY75-CD302, SMTNL2, DNM3, CTDSPL, COL13A1, PIK3C2B, RAP1GAP, TVP23A, LDAH, VPS50, FAM110B, BNIPL, ZNF691, PCSK2, NTF3, SPARC, ADGRE1, CPNE4, VGLL4, LRMDA, IDI1, SMG7,
TDRP, ZAN, SLC44A2, KCND3, SUMF1, FMN1, CHN2, SIGLEC6, HEPACAM, LOC440981, LGR6, NKAIN2, CDK14, SPOCK1, PRDM16, CYTH4, DLC1, ARHGAP10, GNA14, CARD19, BCL2L14, KLKB1, TRPM8, LARS2, BMPR1B,
SLC24A4, CCDC81, BMPER, ZNF423, TRIM44, RERG, GADL1, COMMD1, COX6C, HCN1, MYOF, DDX60L, CACNA2D1, CYP2C18, MB21D2, VEZT, F5, CEMIP, RARRES1, SLC35H1, ELMO2, GRIA1, PCNX1, CNMD, M1AP,
RASA3, GRM3, ANGPT1, SRSF11, GUSBP11, RNF216, ZNF385D, PDGFRL, FOXO3, SPINK5, NAV2, IQCN, CMTR1, LSAMP, CCDC191, ETV6, SFXN4, BORCS8, ATP5PD, TMPRSS15, ARHGAP44, RNF220, KBTBD12, OPN5, KATNAL1,
JADE2, PHACTR2, SSH2, TTC9C, ST8SIA6, LGI1, ADCY9, ZNF117, HHAT, SLC22A3, STC1, SSH1, SLC25A48, CNTNAP4, RPTOR, MERTK, ALK, CD247, EDA, DOCK7, KHDRBS2, C6, LRRC31, GABPB2, LMF1,
CASZ1, ZCWPW1, NTRK3, LEPR, SPAG16, PHLPP2, COL25A1, TRPC6, TIAL1, MAML2, ARHGAP29, GRM8, PALM2AKAP2, LINGO2, DPH1, KLB, PDE4D, ROBO4, LIAS, RPL9, CACNA1B, AJAP1, MGAT5B, LOC100505902, PHACTR1,
ZNF395, NOM1, GLCCI1, DDX18, SIRT3, RALGPS1, PAX8, CMTM8, TMEM132D, ADAMTS16, PSORS1C1, CFAP92, ZDHHC3, ZNF467, RELL1, LY75, OSBPL1A, SGSM3, ADARB1, ALOXE3, HAR1B, MRAP2, MZT1, PCIF1, ADGRB3,
PDE7A, ZFP14, MCTP1, CDH23, EML6, SLC10A7, PREX2, HUNK, L3MBTL4, ST3GAL1, HIVEP2, SYNGR1, CTIF, SCAMP4, GPCPD1, ZNF618, PAH, PRKCI, GRIK2, GATA2, ABCG1, TCF7L2, MGST1, STXBP4, NCOA2,
UHRF2, FOXF1, FUT9, LOC643542, INPP5F, WASL, PHF14, SCRN3, LOC646736, ADGRD1, TP63, TRPV5, KIF26A, BRI3BP, ANO6, PLSCR4, PPP3CA, LOC100507065, TMEM74B, ITIH5, DOCK4, LRRC18, S100Z, TMEM132B, ABCC9,
SCN10A, ENPP6, FSTL4, SLC26A7, AFAP1, ADAM32, CLUL1, KCNMA1, EXO5, CHST10, B4GALT1, PARD3B, SNTG2, EVA1C, CDCP2, FKBP5, INO80C, HSPA1B, MTHFS, AMZ2, CD9, ZMIZ1, LTBP1, PALD1, CDH9,
IGSF11, DEMA1, SRGAP3, ADCY1, SPRR1A, QTRT1, EPHA7, POLR3B, ZNF583, RARB, CGGBP1, CHL1, LOC728730, GALNT16, FRMPD4, SPMIP6, LNP1, CA10, PSMC5, SNX18, BCAR1, FSIP1, GSAP, IGFN1, SP140,
ARHGAP15, SLC8A2, RPA3, HECW2, ATAD3A, TFPI, GNB1, DOK5, CNTNAP2, CHST3, FAF2, ERAP1, PPP4R2, LOC440704, CABLES1, KCNK9, TAFA5, BMAL2, ZNF638, TMEM132C, PLGRKT, PODXL, RGS5, MASTL, FOXN3,
SHANK2, XRCC5, PARVA, DNAH17, ROR1, CDC42EP4, ZFAT, CD59, EXTL1, ATP8B4, PPTC7, HS6ST3, IFRD1, HPSE2, TMEM121B, GLIS1, LOC100288866, TTL, ARHGDIB, NOS1, C16orf78, TMEM131L, EEA1, ZHX2, SLC41A2,
AGO2, KY, SCN11A, TDRD3, KSR2, ADGB, ENTPD6, LOC401320, ABLIM1, TLK1, FGF13, DENND10, MYBPHL, EIF3A, EXOC7, MSI2, LOC644838, SLC44A3, ATL2, EYA1, PVT1, ATMIN, COL11A1, OR8A1, FASTKD2,
CCDC68, GABRR1, PRKG1, GALNT18, NR1I2, PREPL, KANK4, AUTS2, AGPAT4, SUPT3H, PTPRG, TEAD1, MEIOB, RREB1, DUSP14, ZNF622, CYRIA, C6orf62, PEBP4, FAM163A, ASPA, ICMT, GRIA2, ABCC10, TMEM273,
EPAS1, POU6F2, CD163, ARMH4, C11orf91, TENM1, CDKAL1, TRPC3, SLCO1B3, PDZRN4, FBLN1, TMEM87B, NRG1, LINC00578, SLC24A3, ELMO1, IL2RB, PDE4B, PADI3, ZBTB44, CMIP, ATP12A, LRTM3, ANKS6, PDLIM5,
CEP112, CORO1C, SORBS1, LOC283299, PPP2R1A, FOXR1, RALYL, ZFAND6, AGBL4, CHODL, DOCK5, SLC35F4, COL26A1, ZCCHC24, ARSJ, RGS7BP, WASF3, TSPAN13, OR51B5, UBQLN1, NMNAT1, CTNNAL1, AP2A2, MET, MEGF9,
SYNE1, MMEL1, PXDNL, IGF2BP3, ZFP82, LAMC3, ZNRF1, C2orf76, ASCC2, PLXNA4, LOC100128905, SYNPO2, LINS1, ST3GAL6, SAMD3, ADGRF5, DNAAF9, TMEM150C, DNER, TMTC4, HDC, ZSWIM4, LCLAT1, PKD1L3, IL1RAPL1,
IRAK2, GABARAPL1, ZNF667, MDM4, GRID2, SLC5A1, XKR4, AP2A1, GRM1, IFT56, EVC, STK39, LOC152225, ZNF277, ZNF536, RNLS, LRRC63, STARD13, EFCC1, PARD3, MYO5B, ETFA, GPR156, PMM2, ADORA3,
SLC6A1, ITGA11, PER2, TAP2, TTC17, SLC35F3, DSCAM, FCHSD2, APCDD1L, SPTLC3, SEZ6L, GRIP2, COBL, ADCY10, REEP1, PLEKHA8P1, KRT15, IFT140, NBEA, FRAS1, ITGA2, TRHR, DLGAP3, CAMKK1, LRRC20,
MACROD1, LRRN1, PACRG, ADAM12, SAMD4A, ADCY5, SLC7A1, C19orf18, SIPA1L2, LINC01551, PDGFC, VAV2, USP6NL, GDPD4, ANKRD53, ITGB1, MAML3, TTC21B, MTUS1, ZNF85, SORCS2, LIMCH1, LOC100506688, NIPAL3, GLT1D1,
LHFPL2, TLL2, RARS1, GOLM2, SLCO2A1, IRAG2, MPV17L2, DAPK1, ARNT2, GABRB1, TGFA, VANGL1, ARHGAP24, RAP1B, FBXO33, MBOAT7, DFFB, OR9Q1, PAG1, PLA2G4A, LINC00619, GMDS, ARL15, WDR70, QSOX1,
SUN1, DLG3, MMP7, MOXD1, SLCO5A1, TRPM6, TFDP2, KCNH7, KCNH8, LOC100505474, CELSR1, GABRG3, DNAH6, DNAH5, SIAE, SLC25A21, NUMB, CD226, RDH16, R3HDM1, GALNT17, MAP3K4, ABRACL, SAXO2, CNDP2,
ABCC1, DNAH11, EPHB1, ZNF804B, SLC22A4, FNDC3B, CORO2A, MAP2K4, GAP43, LGALS2, GNAQ, ANKRD11, PCGF3, AGAP11, CPSF2, KCNE1, RPS6KA2, CAMK1D, NALCN, BUB1B, FMN2, RFTN1, ARHGEF15, MIR155HG, FBLN5,
PGAP2, DENND5B, NUDT2, OSBPL6, ATP8A2, NF2, PDLIM1, ADAMTS15, LOC729950, PLEKHG4B, SOX5, ABCC6, RIT2, COL4A1, MYT1L, MBNL2, ZNF850, CRYZ, NEO1, SLC22A15, RTCA, GABRB2, WDR35, GIGYF1, DMTF1,
MTMR3, S1PR1, TFEC, MIP, ARHGEF38, PCBP3, TOX, MTSS1, PPM1F, PPP1CC, ITPR1, RAI14, TOX2, CRYBG1, CARMIL1, SYT16, TBC1D1, LEKR1, DYSF, F8, TSPAN9, AP1G2, GOLM1, NEBL, ADD1,
TMEM106C, PARVB, OPRM1, STAT1, SLC8B1, CERS6, GPR137B, FHIP1A, ZCCHC4, DOLPP1, CCNF, APBB2, RAD51, SLIT1, LRRK2, ABCA17P, BACE2, SCN2B, PDE2A, TRRAP, RYK, PTCHD4, CACNA1D, CRTAP, SRBD1,
C10orf88, UNC5C, ADAM17, LOC63930, DYNC1I1, EXD3, SLC25A31, GPC5, PPAN, DCC, SUZ12P1, CKMT2, AFF2, UBAC2, FCRL2, HACE1, RNASEH2B, CHIT1, CHRNA4, ZNF599, MLIP, GRIN3A, PCDH15, IL1A, MROH7,
KCNN3, MUC13, RASGRP1, SSR1, FHIP1B, SPANXN3, TTLL12, MYO3B, MR1, RFX4, ASAP2, CUX1, GULP1, UBE2D4, FBXO30, HS3ST1, OTX2-AS1, DTWD2, TM9SF2, KCNC2, SIPA1L3, PTPN3, WDR72, KANK1, PRR15L,
PRR5L, GHR, F13A1, CDIN1, PDE10A, INPP5A, NTNG1, PRH1-PRR4, DBT, STK32B, ALDH1A2, TPH2, MAST2, ARID5B, RBM33, KDM5B, IKZF2, SP2, SLC39A12, SLC39A11, MMP24, SHH, MOGAT2, SLCO1B1, PNKD,
GSG1, MTHFD1L, VRK1, TNFSF11, CCT3, CALN1, DUSP16, NRAP, ZBTB49, HORMAD1, TM4SF4, DHDH, COLEC12, ARHGEF3, DOP1A, KIRREL3, ROCK1P1, LOC284294, PIGF, PLVAP, KLF12, SLC25A17, BIK, CRLF3, RUNX2,
RUNX1, SLC9A9, HNRNPKP3, ASIC2, LAMA1, KCND2, SYNPR, VDAC1, SLC1A3, KCNQ1, AVPR1B, YPEL5, YPEL1, ALDOA, PRPSAP1, MREG, LINC00323, TRPC1, CSE1L, DAPK2, SNCA, WDR27, FBN3, SYT7, TSPAN11,
VAV3, SAP30BP, MTG2, SMG5, RHOBTB3, GPD1L, RAD51C, GATA4, CEP164, ENTPD4, MLLT10, TMEM150B, ZC3H12C, MGMT, RNF43, NTRK2, DRC8, SCN7A, PTPN22, RIPK3, CEP128, GRIK1, TEK, GRIA4, GABRE,
MICAL2, EDARADD, ANXA10, PKHD1, GRK4, ZFP28, CEACAM3, SCN8A, GABRG1, PRC1, LRRC1, RNF182, LTA4H, GRIK3, DNAJC13, SHROOM2, LDLRAD4, PRKCA, CNTN1, DGKH, SCNN1A, VWF, APOE, DISC1, WNT16,
FAM3C, MAD1L1, TRIM26, TCF4, CACNA1C, ITIH3, MRM2, MIR137HG, GNL3, SGIP1, PIEZO2, LPP, PRRC2A, UIMC1, MDGA2, ITIH1, SYT1, SPON1, MAGI2, FADS1, BICD1, CPED1, PTN, ROBO2, CNNM2,
TSNARE1, PALS2, NXPH1, PCLO, NT5C2, DLGAP1, CLU, POLR1H, SH3PXD2A, LOC100128714, AS3MT, BTN3A2, CR1, PBRM1, FTO, CHST11, RERE, SYK, LOC285819, FGF14, FHOD3, BTN2A1, WRN, PTK2B, UGDH,
MYO18B, NAALADL2, ZZEF1, KIF26B, GARNL3, MUCL3, SEMA3A, PDE7B, PGBD1, RXRG, PALB2, TBXAS1, MCC, GLT8D1, LAMP3, RHBDL2, PCSK5, TSPAN18, CLMN, HELQ, PRIM1, BRSK1, BRD2, SETBP1, CUL5,
UST, LINC03033, ATXN1, EFNA5, RBMS3, FMNL2, EEFSEC, COL22A1, FRMD6, FBLN2, VAT1L, DTNA, EXO1, KIF21B, CASS4, NEURL1, ATP6V1B2, KCNJ6, CACNB4, IRAG1, IFT88, ADAM19, ABCA7, SNORC, ADAMTS17,
DSP, ARHGEF26-AS1, EXOC3L2, SLC4A4, FAM107B, COL27A1, TRIM67, KMT2A, ARFGEF3, RFX2, LINC02694, SPTLC1, KDM3B, CACNA2D3, TTLL11, FSTL5, SMG1, PRPF3, CLEC17A, PEPD, FOXP1, POLG, MUC22, LIN28B, ITIH4,
HDAC4, TMPRSS9, NGF, NCAM1, TRANK1, ANO2, ADAMTS6, FLJ33534, DGKB, DOCK6, AKT3, COL4A2, ABCA1, C4orf17, ZNF483, SGCA, COL23A1, PAX6-AS1, MBP, MSRA, EFCAB11, ZKSCAN4, LMAN2L, VPS13C, MSRB3,
CACNA1S, CAMKMT, CCDC85A, SMARCA2, ASH2L, SNX8, CELF2, SLCO3A1, NREP, NEK4, GALM, MS4A6A, ZFYVE28, AMPH, FADS2, PPP1R37, BCAS1, TRPC4AP, ADRA1A, SNAP91, SPCS1, RAB3C, WDR41, RSPO3, PLPP1,
CYFIP2, CSGALNACT1, NOTCH4, MKLN1, EGFLAM, BCL3, RFX8, TMEM108, TNR, CYP19A1, SPP2, TTC27, IFIH1, ADAMTS19, AATF, CYP3A43, SEMA5A, CYP39A1, STK24, INTS9, AOAH, CGNL1, PHF8, GIT2, WHRN,
ITGA9, SKOR2, DDX4, BANK1, WDR37, PLD5, SACM1L, PRKAA1, CRIM1, TOP6BL, ANKS1A, LRRIQ1, ARSB, PPFIBP1, BORCS7-ASMT, EYA4, B3GALT5, PIK3C2G, DNM1L, TLE4, PLEKHA7, TLL1, DIPK1A, SLC12A8, WIPI2,
QPCT, TRAIP, EPB41L3, KYNU, PRSS35, SENP7, PCMTD1, FGGY, KIAA1671, GREM2, PGPEP1, BPI, KCNMB2, SAA2, BBS4, CDH12, ELOVL2, SLC3A1, ZDHHC14, DGKI, ACOXL, HLA-F-AS1, ABI3BP, TMEM243, GLI2,
OSBPL10, MROH2A, LATS2, FNDC4, TREM2, PICALM, DIS3L2, RGS7, SYT6, TMEM267, ABTB3, ARHGAP26, HIVEP3, BCAM, PAIP2B, LSMEM1, PCDH11X, DRC1, MYO9A, KIF13B, IGSF21, TRIM66, HRH4, LHFPL3, NTN4,
MYH13, TMEFF2, MEIS2, ADAMTS9-AS2, BSN, TAP1, TMEM106B, NKAPL, RAB3IL1, RASGRF2, ZNF385B, BABAM2, FTCDNL1, HLA-DQA1, SYCP2L, CDKN2B-AS1, DYNC2H1, KCNAB1, SCD5, NLRC5, PAQR5, ABCD1, SMG6, TPD52, LOC100507564,
EHD2, PKP4, CRADD, BCAS3, STYK1, APBA1, ASAP1, LHFPL6, LRRFIP1, RPL5, ADGRV1, PPA2, BICC1, SMARCAD1, MRTFA, NFIA, INTS7, MASP1, ST18, TTC33, ADAM18, PTPRB, SHISA6, KAT2B, CELF5,
CCND3, MGST2, NCR2, BCL9, EGFR, MAP7, ZCCHC14, PRDM11, LTBP2, EMP2, COL28A1, ME1, PRKAR2B, TRIM9, GPHN, MARCHF1, RAB10, CDK10, DECR1, SENP8, VWA8, SKAP1, RIN3, KDM4C, CD2AP,
CRYBB1, NDRG1, MAN2A1, PRR11, HK2, BZW2, CNNM1, MEIOC, LINC02906, COMMD10, FAT4, MYOM2, PTPRN2, PHF7, HECTD4, LRRTM4, PPFIA2, GRAMD2A, LINC00558, SNTB1, COL4A3, PRKCZ, GAB2, LSM1, NEDD4,
BTN2A2, CTBP2, RPSAP52, SLC2A9, CACNA1A, NUBPL, BCAP31, FAXC, DSCAML1, CYP7B1, STON2, CCDC6, MECP2, NLGN4X, BAALC, RTN1, UBE2A, EML5, ADRA1B, STK4, VIPR1, MED12L, LIMS2, CD93, SLC28A1,
TAOK2, TRPM1, ZFPM2, STX18, TBC1D22A, ATF7IP2, ANTXR1, ANKRD27, EDEM2, CADPS2, GRAP2, BIN1, MYO5A, SEMA4A, FBXL18, WSCD2, CRLS1, DLX6-AS1, RGS17, ATXN7, ZNF716, RASIP1, MARCHF10, TRPC7, SLC44A5,
ADAMTS18, PDXDC1, ZNF626, MTMR10, SLC4A5, IL11, WBP2NL, NFATC2, PLEKHG1, SEPTIN3, INPP4A, PROX1-AS1, UOX, ATP2B2, LINC00299, SETD4, EDNRB, SLC35F1, MAP3K9, NID1, NLRP11, COP1, ATP6V0A4, PRKAG2, MYOM3,
TBC1D15, HNRNPC, STMN4, CACNA1G, N4BP2, NUGGC, SASH1, PRIM2, NAGA, CATSPERB, SMAD5, THTPA, ARHGAP8, KIF5A, LRP8, FUT4, COL14A1, ADAMTS9, EIF3F, NIBAN1, TBCD, CARS2, MSH5, PRDM5, UTP20,
SLC35A5, DOCK3, ADCY8, NXN, SPTBN1, LIPC, MDGA1, PLA2G4C, PRICKLE1, ARHGAP31, MGAM, C9orf72, LOC100288974, AGBL3, IQCH, GSTZ1, HACD2, MPRIP, FGF12, NCAN, BTAF1, ANKFN1, CRACDL, PCOLCE2, TACC1,
TMEM51, TNFRSF21, KIAA1549, SLAIN1, WDR1, SEL1L2, TMCC1, KCNV2, ITSN2, PIWIL4, GTF2A1, MED26, PTPRU, MAGOH, SMYD3, SLC35D4, CUBN, HS3ST4, RAPGEF4, TACR1, FOCAD, HTR4, SH3KBP1, DNAH9, PITRM1,
SLC38A10, AKAP1, MICU3, IQGAP2, TRAF3, SERPINB11, LOC729911, POMT2, HPGDS, PHF2, RSPO2, TCERG1L, AMBRA1, CERCAM, ABTB2, FYB2, TIAM2, RAD54L2, MAMDC2, ADCY3, GRHL2, OLA1, ZCCHC2, FAM81A, KDM1B,
TMEM233, PLD1, TNRC6C, TRAPPC9, MEST, MPO, BEAN1, NKPD1, TCF7L1, SIM2, SLC35F2, TPO, EEPD1, NR3C2, WDR7, TMEM209, SYT2, LOC100506944, CRTC1, CHD6, SAMD5, RMDN2, FRY, ITPR3, PLB1,
NCAM2, ECE1, ADGRG1, NR5A2, CPNE8, PIAS1, TXNRD2, UNC13A, CTTNBP2, VAMP4, SYT9, PDZK1, JAZF1, SEMA3D, ZNF664-RFLNA, PCP4, ZFHX2, RIN2, TRDN, GALNTL6, SLCO6A1, SLC1A2, DCBLD1, SMAD5-AS1, PKIA,
ARAP3, TRAM2, ARMC9, GUCY1B2, CDHR1, SATB1, TRIM15, TNFAIP8, FOXK1, MPC2, BEGAIN, SAP30L, ZEB2, CELF1, COL4A4, SEMA6A, N4BP2L2, DAPP1, IGSF5, ATP10A, LPO, ACTN1, EPHX2, CAP2, POLR1HASP,
PRRC2B, WDFY3-AS2, TNNI3K, DLEU7, HTRA1, NCSTN, ROBO1, PTPRK, LIPK, ARHGAP22, STAB1, KIAA0040, MVB12B, ABCC4, HMCN1, SLC4A11, MIR99AHG, FLACC1, TRMT9B, CCN4, SV2B, NOS2, BAZ1A, ZNF592, SCARA5,
SCFD2, ELOVL6, VTI1A, USP34, MTRFR, RBM6, ENTREP2, VEPH1, RPGRIP1L, CD86, SIL1, SP110, ARSG, THSD7A, KIAA0319, ZBTB20, CSN3, PVR, LRFN2, RAB5B, NRCAM, FHDC1, PRIMA1, CD44, ODAM,
PRPF40A, TFB1M, SSTR2, TNK1, METAP1D, NPR3, EPB41L4A, NLRP5, ZNF292, TGM6, KLHDC8B, PPP1R1C, TTC23, DEPTOR, CYP2C9, EMSY, NOSTRIN, PNPLA1, CNTN3, CLIP4, FAM124A, TPCN2, ZC3H6, LOC100507195, RENBP,
ZSWIM6, GATA3, ME3, TSPEAR, CR2, ACSL1, GARIN1B, CD109, GABRR3, SH3GLB1, ARAP2, CD34, SGPP2, CLIC5, PREP, MYLK, PKP1, NUSAP1, LRRN2, CACHD1, NCK2, MYT1, PRKD3, CDYL2, TSHR,
MYSM1, ADD2, CCDC40, CSMD3, SNX4, KIF13A, SLC38A1, SRR, C1orf87, FLJ40288, GABRA5, SEMA4D, LSP1, NELL1, SGMS1, EHF, FLRT2, LAMA3, DCAF17, MYPN, AQP9, IBTK, FBXO38, TRDMT1, NDUFAF6,
SP6, MCPH1, PGCKA1, FAM178B, KC6, KAT6B, LOC100506207, KPNA3, CAGE1, LRRC75A, LINC00583, LMNA, PIK3C2A, EMC1, SPOPL, SLC26A9, JAK2, SLC5A7, SH3GL2, MAPRE1, LOC100128993, CCDC125, LOC100288181, PLPPR5, MUSK,
PHLDB2, LOC339862, ALDH1L1, LDB3, SLC17A1, STIMATE-MUSTN1, REST, TNIP1, LOC284395, UBE2Z, COG2, MS4A4E, RAP1GAP2, SPATS2L, MPPED2, COL1A2, EPC1, FAM114A1, DPY19L3, SLC6A7, WIF1, ADGRL2, SLC5A8, SLC17A3, EXT1,
FAT2, PTGFRN, FBXO5, CLASP1, MDN1, POM121L2, LRRC3B, RAB20, LHFPL5, TRIM63, RPRD2, NFKB1, COL21A1, SDK2, AFF1, OLFM2, RNF144A, CYCS, BANP, NSMCE2, SNX10, TMEM26, FAM194C, OSMR, VCAM1,
ALPK1, GRIA3, FREM1, MTHFR, TG, TOX3, FAT3, CTDP1, CCDC88C, METAP1, CAPS2, FEZ1, CCDC141, HERC4, TRPM3, COA6, PNP, MTREX, PTPN14, ATG5, CALCOCO1, SLC4A8, ADGRA2, ECE2, PPP1R3B,
SPPL2A, IFT74, DPP4, GLI3, TEX14, NCOA7, NCEH1, TTC29, INSC, FRMD4B, RBMS1, FYCO1, BAZ2B, FBXW8, TRPC4, NEK7, ARHGAP12, PARVG, REV1, DAAM1, GLP2R, SRPK1, ZNF202, TRIP4, SCIMP,
IL1RAP, DAG1, EIF5B, DEF8, GBP2, STXBP6, MGAT4A, TGFBR3, LRIG1, TAFA4, CPNE3, ARHGAP4, URGCP, ETNK2, ANO7, DRD2, DCHS2, SLC44A4, PPARD, SLC9A2, PAMR1, BBOX1, TNFRSF11B, UBR4, AMPD3
